Gene set: LOX
Species: Homo sapiens
Database: Harmonizome dataset Pathway Commons Protein-Protein Interactions
Description: lysyl oxidase. The protein encoded by this gene is an extracellular copper enzyme that initiates the crosslinking of collagens and elastin. The enzyme catalyzes oxidative deamination of the epsilon-amino group in certain lysine and hydroxylysine residues of collagens and lysine residues of elastin. In addition to crosslinking extracellular matrix proteins, the encoded protein may have a role in tumor suppression. Defects in this gene are a cause of autosomal recessive cutis laxa type I (CL type I). Two transcript variants encoding different isoforms have been found for this gene. [provided by RefSeq, May 2010] (NCBI Entrez Gene Database, 4015)
Link: http://www.ncbi.nlm.nih.gov/gene/4015
Set type: interacting protein
Association: protein-protein associations from low-throughput or high-throughput protein-protein interaction data
Measurement: association by data aggregation

Genes (486):
CCM2L, HSPB1, ANLN, UBE2K, COL1A1, NPR1, BICRA, SH3RF1, DYNLL1, RAB11FIP5, HNRNPF, ACTC1, RPS21, PML, RFX7, CFL1, PCP4L1, H1-5, LCN12, CYP2U1, ATP5F1A, GNAI1, H1-1, CNOT11, UBE3B,
COL1A2, NCOR1, PDS5B, DHDDS, ST6GALNAC6, FASTKD1, WDFY3, RAB35, NUP98, UBTF, KIAA0319, SBNO2, LPCAT2, CKM, TRPM1, DNAH8, ERBIN, HSPA8, ZBTB40, TLL2, DENND3, NAIP, ETV6, HSD17B4, H2BC11,
MAST4, FSCN1, TRAK1, MYC, PPIP5K2, RALGAPA1, DIRAS2, MAGI1, HK1, XPOT, SAMD9L, ZZEF1, DHX58, EXOC4, GSTM1, PLOD2, EEF1A1, POLG, TUBA4A, RPP30, PHF20, MUC3A, CTBP1, CSF1, UBE2V1,
CALD1, HADHB, MYO18A, DDX51, SLC25A10, CTR9, MRPL14, SDF4, SETX, DDX24, HSPA6, PTPRK, CAVIN3, TUBB2A, ELFN1, SUCLG1, TXN, EXOC1, PADI2, CAB39, GEMIN4, ZNF354B, ANKAR, ASPH, CNOT4,
SACS, DSG1, GFPT1, PRG4, ZC3H18, GTF3C4, PSMD2, CHAF1B, MRTFA, ABCB1, EFEMP2, CDV3, COL3A1, OBSCN, TEX2, PSMA7, PDLIM4, MAP1A, PTBP1, STXBP1, TLL1, CALU, USP10, PRRC2A, AP4B1,
CD2AP, PSMA4, BRD10, SOX2, MSR1, H2BC14, FZR1, PPA2, RPS16, ZC3H7B, VAMP2, CALCOCO2, NUP188, PSMA6, MAP3K5, PDHA2, TUBB, WIPF1, TNFRSF18, DDX47, RUNX1, SGPL1, GDI1, DENND6B, FRMD6,
LBX2, PALD1, MYO1D, NAP1L1, USP36, SLC5A3, AIFM2, SYN2, MIDEAS, CENPV, PSMA5, ACACA, PGAM1, FERMT3, SDHA, JUN, TNS2, FAF2, DTD1, SEC11C, CKMT1A, PLEKHH1, FN1, CALB1, PPP3R1,
HNRNPC, ERP44, TRAP1, SMYD4, NPTX2, CROCC, KMT2A, PSMB2, NFIL3, TUBB3, RUNX2, NAV3, FRMPD4, ATP6V1D, SHE, ABRA, CBL, RPS27L, TDG, PSMA2, FLG2, POLR3A, DRC4, RAB3C, SNRPF,
SH3BGRL2, UQCRFS1, NEFM, CNTN5, KIF20B, GPR158, QPCTL, MRPL16, TENM2, ITGA11, ZNF703, SNX19, TUBB4B, LTN1, CDC26, CNTNAP2, KCNG3, RAG1, AHNAK2, HOXB5, SQOR, FLNA, TUBA1B, NCOR2, MFAP5,
CEP55, IGF2BP2, ADNP, BPNT1, TUBB6, GRB10, TMEM131L, GEMIN2, FYCO1, CFAP91, EHHADH, HSPA9, PHF6, MDH1, AGK, H2AZ1, MAX, PITX2, CBFB, DSP, KANK2, TUFM, C4A, HSPA5, FBN1,
MAP3K1, YBX1, CYBA, OPHN1, MAP3K7, EIF5A, ELN, ANXA2, BRWD1, TAF2, GABRR1, TNPO1, LDHAL6A, PSMA1, KLF10, UBA52, FBXO2, PAFAH1B1, IQCB1, HBA2, FOXC2, ABCA1, RBFOX2, THBS1, PGD,
CDIPT, LRP1B, DCD, ARID4B, PEA15, RAB14, KARS1, FH, HIRIP3, CEP170, FAM117B, SMARCA5, MED12L, ATP5F1C, IGHG1, ZBTB18, YAF2, TRABD2A, SMTN, EPC1, MAGEB10, DACT1, IMMT, MCTP2, PCBP2,
ALB, PSMB6, HIRA, MAP7D1, MFAP2, SUCLG2, MAPRE1, SMN2, ZNF740, H2BC21, ITGAL, AGPAT1, RIMS2, SPATA31H1, PGK1, NOMO2, PEBP1, ATP6V1G2, CRISPLD2, CKAP4, CLEC11A, PTPN11, RPL26L1, UBA1, FOSL2,
TUBA1A, MCM4, PSMB1, MUC5AC, TPI1, EMD, TBL2, RAD50, RPS2, CDC42EP1, TWF2, MAG, MYH9, ZNF541, ZNF106, GAPDH, CACNA1G, BPTF, LGALS1, QDPR, MCF2L2, MAP1B, ERC2, ZFHX3, HCFC2,
CALM1, FANCM, HSPA1B, PRKDC, OTUD4, SLC25A3, NPC1L1, MIB1, PSMC1, SKP1, GSK3B, HNRNPA2B1, SERPINH1, SEC16A, TPP1, ACACB, DYNC1LI1, DDAH1, ETV3, HOXA10, USP48, ARID5B, PCP4, IL1B, LUZP1,
ANGPT2, ARG1, TRIM21, ATP5PO, RNH1, POP4, CPLX1, ALPK3, NUDT3, PRR11, CSMD2, HADHA, ENO3, SVOPL, PSMA3, LGALS7B, GEMIN5, DPT, TMPRSS11A, RBM10, KIF12, EXOSC1, CKB, TUBA1C, NRDC,
DPM1, YWHAB, RCN2, RBM39, PCOLCE, MTRF1, PSMB5, RPRD2, IQGAP3, ECH1, TRRAP, ATM, XYLT1, LIMS1, PSMB7, DNAJA1, SMC6, ALDOA, ABCA9, FBLN5, PREX2, DNAJB12, H2AC4, DIP2B, TPH1,
ADAMTS20, GPC4, SNRPD2, H3-3A, PLA2G4A, MRGBP, RAB1A, SH3KBP1, FAR1, INSM1, ACTB, TUBA4B, ZNF586, SGO2, CEP290, FLNC, RRM1, MATN4, PKM, BAHCC1, GDI2, UCHL1, SYNE1, PRKAR1B, RBFA,
RRP1B, IL16, HSP90AA1, DYNLRB1, PPP2R3B, XKRX, CLSTN1, BUB1, PRDX1, CDK5RAP2, OXCT1, FZD10, PSMB3, AJAP1, CPSF2, DNM1, RRBP1, SIPA1L3, AHNAK, BOLA2, MFHAS1, ATP1A1, TNR, DPYSL2, SHANK2,
HRNR, DUSP15, EP400, PFDN2, MYO1C, ARFGAP1, KALRN, SPATA24, TUBB8, GUK1, BMP1
